# dopamine binding

Organism: Xenopus laevis
Source: Gene Ontology annotations
Aspect: molecular function
Evidence codes: IEA electronic annotation

Binding to dopamine, a catecholamine neurotransmitter formed by aromatic-L-amino-acid decarboxylase from 3,4-dihydroxy-L-phenylalanine.

Genes annotated directly (3):
- gpr143.L (G protein-coupled receptor 143 L homeolog): enables, IEA
- gpr143.S (G protein-coupled receptor 143 S homeolog): enables, IEA
- gpr143l.L (G protein-coupled receptor 143 like L homeolog): enables, IEA

Identifier: GO:0035240
Parent terms: is a cation binding; is a catecholamine binding
